Organism: Homo sapiens
Source: CellMarker 2.0
Tissue: Pancreas
Condition: normal

Marker genes (4):
- CDH1 (cadherin 1): experiment (PMID 34239116)
- SOX9 (SRY-box transcription factor 9): experiment (PMID 34239116)
- AQP5 (aquaporin 5): experiment (PMID 34239116)
- KRT19 (keratin 19): experiment (PMID 34239116)

Cell type: Epithelial ductal cell, Pancreas
Papers: Single-cell-resolved differentiation of human induced pluripotent stem cells into pancreatic duct-like organoids on a microwell chip. Nature biomedical engineering 2021 (PMID 34239116)
